# embryonic limb morphogenesis

Organism: Macaca mulatta
Source: Gene Ontology annotations
Aspect: biological process
Evidence codes: IEA electronic annotation

The process, occurring in the embryo, by which the anatomical structures of the limb are generated and organized. A limb is an appendage of an animal used for locomotion or grasping.

Genes annotated directly: involved in, IEA (6):
- PRICKLE1 (prickle planar cell polarity protein 1)
- SP9 (Sp9 transcription factor)
- TBX5 (T-box transcription factor 5)
- TBX4 (T-box transcription factor 4)
- TGFB2 (transforming growth factor beta 2)
- MEGF8 (multiple EGF like domains 8)

Further genes annotated to more specific terms (19):
AFF3 CACNA1C CTNNB1 ECE1 HDAC1 INTU MAP3K20 MSX1 NIPBL NOG OSR1 PITX1 SALL1 SHH TBX2 TBX3 TMEM107 WDPCP WNT7A

Identifier: GO:0030326
Parent terms: is a limb morphogenesis; is a embryonic appendage morphogenesis
Child terms with annotated genes: embryonic forelimb morphogenesis (6); embryonic hindlimb morphogenesis (5); embryonic skeletal limb joint morphogenesis (2); embryonic digit morphogenesis (15)
